# SG_11 iModulon

Organism: Synechococcus elongatus PCC 7942
Source: iModulonDB, dataset elprecise300
Method: independent component analysis of an RNA expression compendium
Expression variance explained: 0.17%

Member genes:
- HTX97_RS00035
- Synpcc7942_0037
- Synpcc7942_0739
- Synpcc7942_0766
- Synpcc7942_1205
- Synpcc7942_1579
- Synpcc7942_1856
- Synpcc7942_2166
- Synpcc7942_2169
- Synpcc7942_2405

Category: single_gene
